Organism: Homo sapiens
Source: Enrichr library Rare Diseases AutoRIF ARCHS4 Predictions
Set type: genes associated with a disease
Resource: https://amp.pharm.mssm.edu/geneshot/

Genes (200):
ESRP2 CFAP65 ZNF609 CEP350 HERC1 CHD6 LMTK2 ARID1B PLCG1 EP300 PTPRF KAT6A PRRC2A SRRM2 MAGI1 CCDC78 SHANK2 RALGAPA2 HECTD4 DYNC1H1 DNAH9 MS4A8 TRIM33 SLC22A23 DNAH2
BCL9 PLXNB1 GTF2IP4 LARP1 CRACDL EFHC1 EHMT1 NSD1 ARHGAP35 CLASP1 ZNF587 CFAP157 MACF1 DSCAML1 SAXO2 GTF2I CHD4 ADAR NHSL3 DRC3 HUWE1 RSPH1 CGN PRKDC SYNE2
RAI1 TAOK1 SMARCC2 PANK3 POLR1A PLXNA3 CHST9 DDR1 ZBTB12 CNOT1 YLPM1 DIDO1 GSTO2 RALGAPA1 TRRAP CSNK1A1 PAPOLA ARID1A ACIN1 CAMSAP3 POGZ EP400 MED13 TCF20 LCOR
NR2C2 CDH1 SFPQ CFAP70 BAZ2A LRP11 FOXA1 ZNF664 SPG11 BLTP1 POLE USP22 GTF3C1 UBR5 FAM216B R3HDM2 WDR90 INTS3 PATJ SYNGAP1 CABIN1 HECTD1 MSI2 CPE SRCAP
HELZ DDI2 CBX5 MTOR LRBA ACACA ARFGEF3 WASH5P ARHGEF12 NF1 OGT ARID2 CREBBP MTCL2 CELSR2 EPN3 ABAT BIRC6 TPPP3 IQANK1 PPP6R3 GSE1 CMTM4 CCDC85C GRHL2
MYCBP2 SIPA1L3 VPS13B SMG1 TP53BP1 CDHR3 HERC2 TASOR2 KDM3B WNK1 BCOR LRIG1 ATN1 TNPO2 RP11-467J12.4 CLMN SEC16A ZC3H11A AKAP11 MRTFB UBR4 VPS13D GSTA2 DDX17 MGA
CELSR3 TNKS LDLRAD1 SETD5 NSD2 CROCC ILF3 PRRC2B PCNT TSPYL1 ZKSCAN1 BCAS3 SCD5 CKAP5 ARHGAP39 CHD7 ZNF704 CDC50B PRR12 KIF19 AFDN GCN1 ANKRD17 HCFC1 SNRNP200
DIP2B NUMA1 ERBB3 PRR14L AP1G1 MYO5C PRPF8 KCNC4 PCM1 TMC4 IFT140 KMT2A WDFY3 HIPK2 HTT ZNF507 HNRNPU NWD1 SPEN CHD8 NCOA6 KMT2C SREBF2 SETD2 UBN2

Gene set: Pineal parenchymal tumors of intermediate differentiation
